Organism: Homo sapiens
Source: Harmonizome dataset HMDB Metabolites of Enzymes
Set type: metabolite
Association: protein-metabolite associations by manual literature curation
Measurement: association by literature curation

Genes (34):
- DGAT2 (diacylglycerol O-acyltransferase 2)
- LPL (lipoprotein lipase)
- LIPF (lipase F, gastric type)
- PNPLA3 (patatin like domain 3, 1-acylglycerol-3-phosphate O-acyltransferase)
- CPT1A (carnitine palmitoyltransferase 1A)
- APOE (apolipoprotein E)
- CPT1B (carnitine palmitoyltransferase 1B)
- CPT2 (carnitine palmitoyltransferase 2)
- CD36 (CD36 molecule (CD36 blood group))
- APOC3 (apolipoprotein C3)
- DGAT1 (diacylglycerol O-acyltransferase 1)
- SLC27A1 (solute carrier family 27 member 1)
- APOA1 (apolipoprotein A1)
- MGLL (monoglyceride lipase)
- LIPE (lipase E, hormone sensitive type)
- LIPC (lipase C, hepatic type)
- PNLIPRP2 (pancreatic lipase related protein 2 (gene/pseudogene))
- P4HB (prolyl 4-hydroxylase subunit beta)
- APOA4 (apolipoprotein A4)
- APOA5 (apolipoprotein A5)
- PNLIP (pancreatic lipase)
- MOGAT1 (monoacylglycerol O-acyltransferase 1)
- CETP (cholesteryl ester transfer protein)
- CES1 (carboxylesterase 1)
- PNLIPRP1 (pancreatic lipase related protein 1)
- MTTP (microsomal triglyceride transfer protein)
- APOB (apolipoprotein B)
- CEL (carboxyl ester lipase)
- LIPA (lipase A, lysosomal acid type)
- PNPLA4 (patatin like domain 4, phospholipase and triacylglycerol lipase)
- MOGAT3 (monoacylglycerol O-acyltransferase 3)
- PLB1 (phospholipase B1)
- LIPG (lipase G, endothelial type)
- MOGAT2 (monoacylglycerol O-acyltransferase 2)

Gene list: TG(16:1(9Z)/18:4(6Z,9Z,12Z,15Z)/18:3(6Z,9Z,12Z))
Link: http://www.hmdb.ca/metabolites/HMDB48949
